Set: TFAM
Species: Homo sapiens
Database: Enrichr library Enrichr Submissions TF-Gene Coocurrence
Set type: genes that most often occur with a transcription factor in gene lists submitted by users
Resource: http://amp.pharm.mssm.edu/Enrichr

Genes (299):
ABCE1, ACADM, ACAT1, ACLY, ACTB, ACTR2, ADK, ADSL, ALDOA, ANP32E, APEX1, ASPM, ATAD3A, ATF4, ATP5F1A, ATP5F1B, ATP5F1C, AURKB, BCLAF1, BHLHE40, BIRC5, BLM, BRIX1, BZW1, C1QBP,
CACYBP, CBX3, CCDC86, CCNA2, CCNB1, CCT2, CCT3, CCT4, CCT5, CCT6A, CCT7, CCT8, CDC20, CDC25A, CDC6, CDK1, CELSR1, CENPF, CHORDC1, CISD1, CISD2, CKS2, CNBP, COX4I1, COX5A,
COXFA4, CSE1L, CTDSP2, CTPS1, CYCS, DCTPP1, DDIT4, DDOST, DDR2, DDX18, DDX21, DDX39A, DDX3X, DDX5, DECR1, DEK, DHX15, DHX9, DKC1, DLD, DNAJA1, DNAJC9, DNMT1, DNPEP, DPYSL2,
DUT, EBNA1BP2, ECT2, EEF1E1, EGR1, EIF2S1, EIF3A, EIF3B, EIF4A2, EIF4E, EIF5, EIF5A, ENO1, EPRS1, ETF1, EZH2, EZR, FABP5, FANCA, FASN, FBL, FEN1, FKBP4, FLNB, FUBP1,
G3BP1, GAPDH, GART, GDI2, GLS, GMNN, GNL3, GPI, GTPBP4, H2AX, H2AZ1, HDAC2, HINT1, HMGA1, HMGB1, HMGB2, HMGCS1, HNRNPA1, HNRNPA2B1, HNRNPAB, HNRNPC, HNRNPD, HNRNPDL, HNRNPF, HNRNPH1,
HNRNPK, HNRNPM, HNRNPR, HNRNPU, HOOK1, HOOK2, HSP90AA1, HSP90AB1, HSP90B1, HSPA4, HSPA5, HSPA8, HSPA9, HSPD1, HSPE1, HSPH1, ILF2, ILF3, IMMT, IMPDH2, ITM2C, KHSRP, KIF11, KIF20B, KPNA2,
KPNB1, LBR, LDHA, LDHB, LMNB1, LRIG1, LRPPRC, LYAR, LYPLA1, MAD2L1, MAT2A, MATR3, MCM10, MCM2, MCM3, MCM4, MCM5, MCM6, MCM7, MDH1, MRPL15, MRPL41, MRPS12, MRPS7, MRTO4,
MSH6, MTHFD1, MTHFD2, MYC, NAA15, NAP1L1, NASP, NCOA3, NIFK, NME1, NOL11, NOLC1, NOP56, NOP58, NPM1, NSUN2, NUCKS1, NUCLEOLIN, NUSAP1, ODC1, PA2G4, PABPC1, PAICS, PARK7, PARP1,
PCNA, PDPK1, PHB1, PHB2, PHGDH, PITRM1, PKM, PLK1, POLR1B, POLR1G, POLR2D, PPA1, PPAT, PPIA, PPIF, PRDX1, PRDX3, PRNP, PRPF19, PRXL2A, PSAT1, PSMA3, PSMC6, PSMD12, PSMG1,
PTBP1, PTGES3, PXDN, RAN, RANBP1, RCC2, RFC3, RFC4, RFC5, RPF2, RPL18, RPL22, RPL3, RPL31, RPS24, RPS25, RRM1, RRM2, RRP15, RRS1, RSL1D1, RUVBL1, SEH1L, SERBP1, SET,
SF3B1, SFPQ, SHMT2, SLC16A1, SLC25A3, SLC25A5, SMC2, SMC3, SMC4, SNRPA1, SNRPD1, SOD2, SRP9, SRSF1, SRSF2, SRSF3, SRSF6, SRSF7, SSB, SSBP1, SSRP1, STAT1, STIP1, STMN1, SYNCRIP,
TARDBP, TCP1, TFRC, TMPO, TOMM40, TOMM70, TOP1, TOP2A, TRA2B, TRAF3, TRAP1, TUBA1B, TUBB, TUFM, UBE2N, USP1, VDAC1, VIM, VRK1, WDR43, XPO1, XRCC5, YBX1, YWHAZ
